Organism: Schizosaccharomyces pombe
Source: PomBase single-locus phenotype annotations

Genes whose perturbation gives this phenotype (19):
- kap113 (karyopherin/importin beta family nuclear import signal receptor Kap113): kap113delta (deletion, microscopy) PMID:15116432
- top2 (DNA topoisomerase II): ptr11-1 (amino_acid_mutation, Not assayed or wild type, microscopy) PMID:15161942
- amo1 (nuclear rim protein Amo1): amo1delta (deletion, microscopy) PMID:15797925
- lsd2 (histone demethylase SWIRM2): lsd2-N4 (partial_amino_acid_deletion, Not assayed or wild type, microscopy) PMID:32295063
- mep33 (translation machinery associated protein Mep33): mep33delta (deletion, microscopy) PMID:15116432
- pim1 (RCC1 family Ran GEF): ptr2-1 (unknown, Not assayed or wild type, microscopy) PMID:9168469
- nro1 (protein Nro1): nro1delta (deletion, microscopy) PMID:15116432
- nup132 (nucleoporin, WD repeat Nup132): nup132delta (deletion, microscopy) PMID:15116432
- seh1 (GATOR2-SEACAT complex WD repeat subunit Seh1): seh1delta (deletion, microscopy) PMID:15116432
- ptr1 (E3 ubiquitin-protein ligase): ptr1-1 (unknown, Not assayed or wild type, microscopy) PMID:9168469
- kap123 (karyopherin/importin beta family nuclear import signal receptor Kap123): kap123delta (deletion, microscopy) PMID:15116432
- sal3 (karyopherin/importin beta family nuclear import signal receptor Sal3): sal3delta (deletion, microscopy) PMID:15116432
- kap104 (karyopherin/importin beta family nuclear import signal receptor Kap104): kap104delta (deletion, microscopy) PMID:15116432
- nup40 (nucleoporin Nup40): nup40delta (deletion, microscopy) PMID:15116432
- nup61 (nucleoporin Nup61): nup61delta (deletion, microscopy) PMID:15116432
- kap111 (karyopherin Kap111): kap111delta (deletion, microscopy) PMID:15116432
- cut15 (karyopherin alpha Cut15): cut15-85 (amino_acid_mutation, Knockdown, microscopy) PMID:9740803
- cut1 (separase): ptr4-1 (nucleotide_mutation, Not assayed or wild type, microscopy) PMID:14511667; ptr4-1 (nucleotide_mutation, Not assayed or wild type, microscopy) PMID:9168469
- kap114 (karyopherin/importin beta family nuclear import signal receptor Kap14): kap114delta (deletion, microscopy) PMID:15116432

Phenotype: normal protein import into nucleus during vegetative growth
A transport phenotype observed in the vegetative growth phase of the life cycle in which the import of protein into the nucleus is normal (i.e. indistinguishable from wild type). Import of all proteins or a specific protein may be assayed.
Identifier: FYPO:0004121
Parent terms: is a normal intracellular protein transport during vegetative growth
